Gene set: LB373-MEL-D
Species: Homo sapiens
Database: Harmonizome dataset GDSC Cell Line Gene Expression Profiles
Set type: cell line
Association: gene-cell line associations by differential expression of gene across cell lines
Measurement: gene expression by microarray

High expression (147):
- POLR2F (RNA polymerase II, I and III subunit F)
- TOMM22 (translocase of outer mitochondrial membrane 22)
- SNRPB2 (small nuclear ribonucleoprotein polypeptide B2)
- ETS1 (ETS proto-oncogene 1, transcription factor)
- SGCD (sarcoglycan delta)
- EVI5 (ecotropic viral integration site 5)
- KAT2B (lysine acetyltransferase 2B)
- HPS5 (HPS5 biogenesis of lysosomal organelles complex 2 subunit 2)
- GEMIN6 (gem nuclear organelle associated protein 6)
- MAGEC2 (MAGE family member C2)
- FASTKD5 (FASTK mitochondrial RNA regulator 5)
- PFDN6 (prefoldin subunit 6)
- HCCS (holocytochrome c synthase)
- TIMM8A (translocase of inner mitochondrial membrane 8A)
- MMACHC (metabolism of cobalamin associated C)
- ATP6V1B2 (ATPase H+ transporting V1 subunit B2)
- EXT2 (exostosin glycosyltransferase 2)
- TIMM10B (translocase of inner mitochondrial membrane 10B)
- POP5 (POP5 ribonuclease P/MRP subunit)
- LOC642236
- SNRPC (small nuclear ribonucleoprotein polypeptide C)
- MRPS18A (mitochondrial ribosomal protein S18A)
- CIAO1 (cytosolic iron-sulfur assembly component 1)
- ATRN (attractin)
- MINPP1 (multiple inositol-polyphosphate phosphatase 1)
- CDC37 (cell division cycle 37, HSP90 cochaperone)
- MCAT (malonyl-CoA-acyl carrier protein transacylase)
- GJC1 (gap junction protein gamma 1)
- INPP4B (inositol polyphosphate-4-phosphatase type II B)
- MAGEA1 (MAGE family member A1)
- MTCH2 (mitochondrial carrier 2)
- SKIC8 (SKI8 subunit of superkiller complex)
- PIAS2 (protein inhibitor of activated STAT 2)
- PTRH2 (peptidyl-tRNA hydrolase 2)
- SYNM (synemin)
- ART3 (ADP-ribosyltransferase 3 (inactive))
- GLB1L (galactosidase beta 1 like)
- GAS7 (growth arrest specific 7)
- GALT (galactose-1-phosphate uridylyltransferase)
- TFB2M (transcription factor B2, mitochondrial)
- SLC25A11 (solute carrier family 25 member 11)
- MMP8 (matrix metallopeptidase 8)
- MXI1 (MAX interactor 1, dimerization protein)
- EPHA3 (EPH receptor A3)
- STIMATE (STIM activating enhancer)
- ECD (ecdysoneless cell cycle regulator)
- RNF125 (ring finger protein 125)
- SNU13 (small nuclear ribonucleoprotein 13)
- UTP14A (UTP14A small subunit processome component)
- ZNF280A (zinc finger protein 280A)
- ALDH1B1 (aldehyde dehydrogenase 1 family member B1)
- SLC39A7 (solute carrier family 39 member 7)
- MOCS3 (molybdenum cofactor synthesis 3)
- BECN1 (beclin 1)
- WDR46 (WD repeat domain 46)
- CHML (CHM like Rab escort protein)
- PIK3C3 (phosphatidylinositol 3-kinase catalytic subunit type 3)
- ASB9 (ankyrin repeat and SOCS box containing 9)
- MAGEA11 (MAGE family member A11)
- MAGEA4 (MAGE family member A4)
- SLC25A17 (solute carrier family 25 member 17)
- MAGEA5P (MAGE family member A5, pseudogene)
- BST1 (bone marrow stromal cell antigen 1)
- EIF5A (eukaryotic translation initiation factor 5A)
- TIMM8B (translocase of inner mitochondrial membrane 8 homolog B)
- ST8SIA1 (ST8 alpha-N-acetyl-neuraminide alpha-2,8-sialyltransferase 1)
- NRP2 (neuropilin 2)
- B4GALT6 (beta-1,4-galactosyltransferase 6)
- SAMM50 (SAMM50 sorting and assembly machinery component)
- ZNF80 (zinc finger protein 80)
- SLC39A6 (solute carrier family 39 member 6)
- SNX10 (sorting nexin 10)
- QDPR (quinoid dihydropteridine reductase)
- NSG1 (neuronal vesicle trafficking associated 1)
- SLC18A1 (solute carrier family 18 member A1)
- DCPS (decapping enzyme, scavenger)
- PMP22 (peripheral myelin protein 22)
- CTAG2 (cancer/testis antigen 2)
- MOSPD2 (motile sperm domain containing 2)
- SRPRA (SRP receptor subunit alpha)
- GNPTAB (N-acetylglucosamine-1-phosphate transferase subunits alpha and beta)
- NUP50 (nucleoporin 50)
- SORBS2 (sorbin and SH3 domain containing 2)
- EIF3D (eukaryotic translation initiation factor 3 subunit D)
- TRMU (tRNA mitochondrial 2-thiouridylase)
- NDUFS3 (NADH:ubiquinone oxidoreductase core subunit S3)
- RPP14 (ribonuclease P/MRP subunit p14)
- TUSC2 (tumor suppressor 2, mitochondrial calcium regulator)
- SDHC (succinate dehydrogenase complex subunit C)
- ACP5 (acid phosphatase 5, tartrate resistant)
- ACVR1 (activin A receptor type 1)
- DSTN (destrin, actin depolymerizing factor)
- OR3A2 (olfactory receptor family 3 subfamily A member 2)
- PSMD6 (proteasome 26S subunit, non-ATPase 6)
- MBTPS2 (membrane bound transcription factor peptidase, site 2)
- OR7E156P (olfactory receptor family 7 subfamily E member 156 pseudogene)
- AP1S2 (adaptor related protein complex 1 subunit sigma 2)
- KANK1 (KN motif and ankyrin repeat domains 1)
- GRSF1 (G-rich RNA sequence binding factor 1)
- ANXA5 (annexin A5)
- CILK1 (ciliogenesis associated kinase 1)
- WDR26 (WD repeat domain 26)
- BAGE (B melanoma antigen)
- BCL2L2 (BCL2 like 2)
- HTR6 (5-hydroxytryptamine receptor 6)
- UTP3 (UTP3 small subunit processome component)
- ADSL (adenylosuccinate lyase)
- UBE2L3 (ubiquitin conjugating enzyme E2 L3)
- EIF3I (eukaryotic translation initiation factor 3 subunit I)
- MGP (matrix Gla protein)
- MICA (MHC class I polypeptide-related sequence A)
- KIR2DS3 (killer cell immunoglobulin like receptor, two Ig domains and short cytoplasmic tail 3)
- DUSP14 (dual specificity phosphatase 14)
- POLR3G (RNA polymerase III subunit G)
- SCARB2 (scavenger receptor class B member 2)
- CA8 (carbonic anhydrase 8 (inactive))
- CLP1 (cleavage factor polyribonucleotide kinase subunit 1)
- KCNN2 (potassium calcium-activated channel subfamily N member 2)
- CCN3 (cellular communication network factor 3)
- MAPK1 (mitogen-activated protein kinase 1)
- BPNT2 (3'(2'), 5'-bisphosphate nucleotidase 2)
- TNC (tenascin C)
- ACP6 (acid phosphatase 6, lysophosphatidic)
- REV3L (REV3 like, DNA directed polymerase zeta catalytic subunit)
- BTD (biotinidase)
- EIF2B1 (eukaryotic translation initiation factor 2B subunit alpha)
- RNF14 (ring finger protein 14)
- CD59 (CD59 molecule (CD59 blood group))
- EDNRB (endothelin receptor type B)
- MRPL40 (mitochondrial ribosomal protein L40)
- ANTXR1 (ANTXR cell adhesion molecule 1)
- ADSS2 (adenylosuccinate synthase 2)
- NAGA (alpha-N-acetylgalactosaminidase)
- MRPL17 (mitochondrial ribosomal protein L17)
- RASAL2 (RAS protein activator like 2)
- TMX2 (thioredoxin related transmembrane protein 2)
- TOR1AIP2 (torsin 1A interacting protein 2)
- KCTD20 (potassium channel tetramerization domain containing 20)
- SLC9A6 (solute carrier family 9 member A6)
- MAGEA12 (MAGE family member A12)
- TSNAX (translin associated factor X)
- XRCC6 (X-ray repair cross complementing 6)
- THOC5 (THO complex subunit 5)
- ARMC9 (armadillo repeat containing 9)
- COX7A1 (cytochrome c oxidase subunit 7A1)
- SPCS1 (signal peptidase complex subunit 1)
- RHAG (Rh associated glycoprotein)

Low expression (142):
PCF11, MAP2K7, ARMC7, SRRM2, KAT6B, ROBO2, TERF2, CYP3A43, LRTOMT, ANKRD46, CFDP1, UPF2, MED24, SCAF4, PHF20, WDR59, ULK4, LOC157562, IL1B, ALDH3A1, TMC5, HDAC6, U2AF1, SLTM, DTNB,
HCG18, NRF1, ZNF292, MEX3D, KDM2A, TENT4A, PAPOLG, DPY19L1P1, UBXN4, CDKL3, TTBK2, ZNF611, SLC7A11, GSTCD, ZBTB24, FRY, TUBD1, COG7, RUFY1, ZNF500, ANKMY1, GADD45G, SON, NEK11, SCUBE3,
RSBN1, KLRA1P, SPEN, OVGP1, TFR2, ADAM3A, CGA, NSMCE2, PTOV1, APBB3, GOLPH3L, FLOT2, GUCA1B, PJA1, TTC3, SKIL, ST7L, SPG7, POGZ, FBXW4, BRF1, GP2, CCDC92, SRRM1, PPP1CB,
RIMS3, GPATCH1, PIAS1, NUCKS1, SETD5, IER2, MCL1, LAPTM5, SIPA1L3, SERPINB13, DDIT4, TONSL, ATF2, TEP1, SEC16A, COL4A3, GSE1, HNRNPA3P1, MAFK, TFF2, AHCYL1, RABGEF1, SZT2, SLC12A8, CCR7,
KAT8, KLHL3, SH2D1A, CLK4, HPGD, CDC42SE2, NAT8, GSDMB, NUMB, STX5, RBKS, FBXO31, EZR, LOC155060, IGF2-AS, ULK1, ARIH1, ZMYND10, MED23, MAML1, R3HDM2, ARNT, TMEM39B, DDN, NCOA2,
ZNF34, BRF2, AKAP13, PKIA, MAP7, GORASP2, PLEKHA5, MLH3, CLK1, DDX23, TCF25, LTBP4, KAT6A, LBR, AGAP4, NSD3, TUBA4A
